microRNA set: NONMMUG035781
Species: Mus musculus
Database: miEAA, NPInter mature

microRNAs (7):
mmu-miR-497a-5p, mmu-miR-24-3p, mmu-miR-6361, mmu-miR-1197-3p, mmu-miR-5124b, mmu-miR-146a-5p, mmu-miR-146b-5p
